# NCI-H716

Organism: Homo sapiens
Source: Enrichr library DepMap CRISPR GeneDependency CellLines 2023
Set type: genes whose CRISPR knockout reduces the fitness of a cancer cell line
Resource: https://depmap.org/

Genes (262):
DRG1, TSPYL5, WSB2, MIEF1, DNAJB11, KRAS, NDUFV2, ANAPC13, ZBTB39, CIT, BRI3, CTRB2, TPM3, DNAJB6, SDC1, ATP5MC2, TAF5L, MED19, SLC6A6, TRMT10C, CLPB, RNF168, IDH3A, ATP5MG, TCEAL9,
ARRDC3, MRPL15, METTL17, MKRN1, COX6C, LRRC37B, H2AC8, GJA1, HAPLN2, NDE1, RBM33, LRRC37A3, CDC42SE1, BTAF1, DERL1, MRPL18, SH3GL1, MRPL3, GPAT2, AKT1, GGTLC1, FLVCR1, TMEM41B, XAGE3, MALL,
SLC25A5, ACSL3, FAF2, AHCYL1, MPRIP, NAMPT, COX5B, DPPA5, KCNA10, LCE1B, CAMLG, SCARB1, KBTBD2, KCNJ4, MRPL2, FBLN7, FRG2C, MRPS31, RBSN, COP1, PARS2, BCL2L2, FOXM1, HOXA6, NDUFB8,
MED7, INTS15, EFR3A, SSBP3, GET1, HSF1, KRABD5, ATP2B1, ATP5ME, MICOS10, FERMT3, MRPL17, GSDMA, DCAF6, CCL27, LRRC57, FIS1, BAP1, RSPH9, HARS2, FAM50A, RAB6A, RAB13, RABIF, STARD7,
MZT2A, SYNCRIP, MRPL47, TMX2, DXO, PIK3CA, ASH2L, USP18, VDAC2, VPS52, NDUFA8, NDUFB5, MRPL11, PFAS, PCED1B, SLC4A7, RBM5, HECTD1, NFKBIE, TAF13, MRPL12, SLC25A33, KRTAP10-9, GPR37L1, TEX44,
UXS1, TAF6L, SHOC2, FASTKD4, CEP131, MRPS25, UBA5, PEF1, MIB1, AKR7A3, PNISR, UBE2H, TMSB10, COX15, MIX23, OGFR, COA7, AQP7, UQCR10, HNRNPA1L2, FASTKD5, MAF1, RARS2, ZNF468, RTKN,
NDUFB2, ZNF385A, DROSHA, RIPK3, KMT2B, HIGD2A, CCNF, JAZF1, DRAP1, MRPL50, COX10, NFE2L3, MRPS2, KCND3, ZNF705B, COA5, DET1, UBE3D, PYM1, ANKRD11, CHKA, ATOH1, NMNAT1, DPPA2, LENG8,
DNAJB12, MEAF6, MRPS6, COX6B1, NCKAP1, MRPS26, SLC2A1, MRPL58, F3, VPS45, PARL, HNF1A, MYBL2, FEM1A, ATP2B4, CYC1, MRPS27, APBA2, MYO1H, NDUFA9, MRPL51, TNNT2, IRS2, NDUFS1, GPR137,
IFITM2, MBNL1, CNOT7, BIRC6, SFTA2, RFK, ATP5PO, COXFA4, NDUFS2, MCTP1, IPPK, SPAG5, CDK6, RMDN3, TIMM8A, MICOS13, MOG, ALDOC, HNRNPR, DARS2, MRPL23, AGAP9, RGP1, NME2, THOC6,
OR10C1, PTMS, GFM1, ARF1, RNH1, XRCC2, POLR2M, BMF, EXTL3, OLFML3, TROAP, NDUFB4, PDZK1, PSENEN, CNOT2, NUTM2A, GART, NOS1AP, FPGS, PPME1, STAG2, CTAGE9, RBM10, DNAJC7, PLEKHM1,
VTI1B, CDCP2, ADSS2, ASPM, SLC35G3, WDR86, PLEKHM2, TADA3, DHX30, CLCC1, TAFAZZIN, GNAQ
